extracellular matrix
Arabidopsis thaliana, Gene Ontology annotations

A structure lying external to one or more cells, which provides structural support, biochemical or biomechanical cues for cells or tissues.

Identifier: GO:0031012
Synonyms: proteinaceous extracellular matrix
Parent terms: is a external encapsulating structure
Child terms with annotated genes: specialized extracellular matrix (8)
Aspect: cellular component
Evidence codes: IBA biological aspect of ancestor; IDA direct assay; IEA electronic annotation; ISS sequence or structural similarity

Genes annotated directly (16):
- GER2: located in, IDA PMID:10987552
- PSK5 (phytosulfokine 5 precursor): is active in, IBA | located in, ISS PMID:11706167
- AGP6 (arabinogalactan protein 6): located in, IDA PMID:10451111
- SBTI1.1 (subtilase family protein): located in, IDA PMID:18643977
- PSK3 (PHYTOSULFOKINE 3 PRECURSOR): is active in, IBA
- GER1: is active in, IBA | located in, IDA PMID:10987552; IEA
- GRP17 (glycine rich protein 17): located in, IDA PMID:11431566
- PSK4 (phytosulfokine 4 precursor): is active in, IBA | located in, IDA PMID:18643977; ISS PMID:11706167
- PSK1 (phytosulfokine 1 precursor): is active in, IBA | located in, ISS PMID:11706167
- ARPN (plantacyanin): located in, IDA PMID:15908590
- GER3 (germin 3): is active in, IBA | located in, IDA PMID:10987552; IEA
- PSK6 (phytosulfokine 6 precursor): is active in, IBA | located in, ISS PMID:11706167
- AT1G13680 (PLC-like phosphodiesterases superfamily protein): located in, IDA PMID:33735457
- SBT3.3 (Subtilase family protein): located in, IDA PMID:23818851
- AT2G22942 (growth factor): is active in, IBA
- PSK2 (phytosulfokine 2 precursor): is active in, IBA | located in, ISS PMID:11706167

Genes annotated directly: located in, IEA (5):
MMP AT2G45040 AT4G16640 AT1G59970 AT1G24140

Further genes annotated to more specific terms (7):
GRP16, EXL4, EXL6, GRP19, ABCG9, ABCG31, AT1G75920
